Organism: Mus musculus
Source: Alliance of Genome Resources curated wild-type expression
Aspect: anatomical structure

Genes expressed here (79):
- Mrtfb (myocardin related transcription factor B): (TS13, knock-in reporter) PMID:15951419
- Sfrp2 (secreted frizzled-related protein 2): (TS13, RNA in situ) PMID:9739103
- Nefm (neurofilament, medium polypeptide): (TS15, immunohistochemistry) PMID:9806922
- Crabp2 (cellular retinoic acid binding protein II): (TS13, RNA in situ) PMID:1333403; (TS13, RNA in situ) PMID:8075432; 1 more
- Irx1 (Iroquois homeobox 1): (TS15, RNA in situ) PMID:9486539
- Erbb4 (erb-b2 receptor tyrosine kinase 4): (TS16, RNA in situ) PMID:10588865; (TS15, RNA in situ) PMID:7477375; 3 more
- Kcna1 (potassium voltage-gated channel, shaker-related subfamily, member 1): (TS15, immunohistochemistry) PMID:9671659
- Nab2 (Ngfi-A binding protein 2): (TS15, RNA in situ) PMID:10654606; (TS14, RNA in situ) PMID:10654606; 1 more
- Jag1 (jagged 1): (TS13, RNA in situ) PMID:9108364
- Ephb3 (Eph receptor B3): (TS13, RNA in situ) PMID:7947319
- Epha4 (Eph receptor A4): (TS13, RNA in situ) PMID:10654602; (TS13, RNA in situ) PMID:9187150; 17 more
- Nr2f6 (nuclear receptor subfamily 2, group F, member 6): (TS15, RNA in situ) PMID:19208226
- Hoxa2 (homeobox A2): (TS13, RNA in situ) PMID:9449667; (TS13, RNA in situ) PMID:8806819; 9 more
- Zfp503 (zinc finger protein 503): (TS15, RNA in situ) PMID:21945624; (TS15, RNA in situ) PMID:19208226; 3 more
- Bhlhe40 (basic helix-loop-helix family, member e40): (TS15, RNA in situ) PMID:19208226
- Hoxb1 (homeobox B1): (TS13, knock-in reporter) PMID:11076756
- Ephb2 (Eph receptor B2): (TS13, RNA in situ) PMID:7947319; (TS13, immunohistochemistry) PMID:8134103
- Sox3 (SRY (sex determining region Y)-box 3): (TS14, RNA in situ) PMID:10446282
- Mfng (MFNG O-fucosylpeptide 3-beta-N-acetylglucosaminyltransferase): (TS14, RNA in situ) PMID:9187150
- Fhod3 (formin homology 2 domain containing 3): (TS15, knock-in reporter) PMID:30573686
- Epha7 (Eph receptor A7): (TS13, RNA in situ) PMID:8541219; (TS13, RNA in situ) PMID:8806819; 6 more
- Evx1 (even-skipped homeobox 1): (TS17, RNA in situ) PMID:12412013
- Crabp1 (cellular retinoic acid binding protein I): (TS15, RNA in situ) PMID:8967950; (TS13, RNA in situ) PMID:1333403; 3 more
- Epha3 (Eph receptor A3): (TS15, RNA in situ) PMID:11403717
- Nedd9 (neural precursor cell expressed, developmentally down-regulated gene 9): (TS13, RNA in situ) PMID:25120220
- Tubb3 (tubulin, beta 3 class III): (TS15, immunohistochemistry) PMID:8906497
- Tcf7l2 (transcription factor 7 like 2, T cell specific, HMG box): (TS13, RNA in situ) PMID:9784592
- Egr2 (early growth response 2): (TS15, immunohistochemistry) PMID:9463359; (TS15, immunohistochemistry) PMID:9671659; 80 more
- Ccnd2 (cyclin D2): (TS15, RNA in situ) PMID:9603423; (TS13, RNA in situ) PMID:9603423
- Gja1 (gap junction protein, alpha 1): (TS13, RNA in situ) PMID:14729836
- En1 (engrailed 1): (TS14, immunohistochemistry) PMID:1680044; (TS17, RNA in situ) PMID:12412013
- Ebf1 (early B cell factor 1): (TS15, RNA in situ) PMID:9389446
- Nab1 (Ngfi-A binding protein 1): (TS15, RNA in situ) PMID:10654606; (TS14, RNA in situ) PMID:10654606; 1 more
- Olfml3 (olfactomedin-like 3): (TS13, knock-in reporter) PMID:16172977; (TS15, knock-in reporter) PMID:16172977
- Daam2 (dishevelled associated activator of morphogenesis 2): (TS13, RNA in situ) PMID:15533824; (TS15, RNA in situ) PMID:15533824; 1 more
- Zfp703 (zinc finger protein 703): (TS13, RNA in situ) PMID:27090637; (TS15, RNA in situ) PMID:27090637
- Gjb3 (gap junction protein, beta 3): (TS13, RNA in situ) PMID:27747433
- Bmpr1b (bone morphogenetic protein receptor, type 1B): (TS13, RNA in situ) PMID:19393343
- Kirrel2 (kirre like nephrin family adhesion molecule 2): (TS17, RNA in situ) PMID:22205279
- Dach1 (dachshund family transcription factor 1): (TS18, RNA in situ) PMID:9915577
- Irx2 (Iroquois homeobox 2): (TS15, RNA in situ) PMID:9486539
- Hoxb2 (homeobox B2): (TS13, RNA in situ) PMID:8102800; (TS13, RNA in situ) PMID:1685117; 8 more
- Irx3 (Iroquois related homeobox 3): (TS13, RNA in situ) PMID:9486539
- Pou3f1 (POU domain, class 3, transcription factor 1): (TS14, immunohistochemistry) PMID:8652411
- Cyp26b1 (cytochrome P450, family 26, subfamily b, polypeptide 1): (TS16, RNA in situ) PMID:11520679; (TS13, RNA in situ) PMID:11520679; 3 more
- Ring1 (ring finger protein 1): (TS15, RNA in situ) PMID:9312051
- Lfng (LFNG O-fucosylpeptide 3-beta-N-acetylglucosaminyltransferase): (TS13, RNA in situ) PMID:9187150
- Celsr1 (cadherin, EGF LAG seven-pass G-type receptor 1): (TS14, RNA in situ) PMID:9858697; (TS15, RNA in situ) PMID:11677057; 1 more
- Meis2 (Meis homeobox 2): (TS13, RNA in situ) PMID:9337137; (TS13, RNA in situ) PMID:9337138; 2 more
- Nnat (neuronatin): (TS13, RNA in situ) PMID:7556909; (TS15, RNA in situ) PMID:7556909; 1 more
- En2 (engrailed 2): (TS14, immunohistochemistry) PMID:1680044
- Fam117a (family with sequence similarity 117, member A): (TS15, RNA in situ) PMID:19208226
- Efnb2 (ephrin B2): (TS15, RNA in situ) PMID:10395784
- Pdgfra (platelet derived growth factor receptor, alpha polypeptide): (TS17, RNA in situ) PMID:9763477
- Pax6 (paired box 6): (TS15, RNA in situ) PMID:9169845; (TS13, RNA in situ) PMID:14732405
- Rgs4 (regulator of G-protein signaling 4): (TS17, RNA in situ) PMID:14627646
- Eya3 (EYA transcriptional coactivator and phosphatase 3): (TS17, RNA in situ) PMID:9006082
- Gbx1 (gastrulation brain homeobox 1): (TS13, RNA in situ) PMID:14745958; (TS15, RNA in situ) PMID:14745958
- Tmem35a (transmembrane protein 35A): (TS15, RNA in situ) PMID:19208226
- Msx1 (msh homeobox 1): (TS15, knock-in reporter) PMID:9256350
- Wnt1 (WNT family member 1): (TS15, RNA in situ) PMID:11493561
- Sema3f (sema domain, immunoglobulin domain (Ig), short basic domain, secreted, (semaphorin) 3F): (TS14, RNA in situ) PMID:17443771; (TS15, RNA in situ) PMID:17443771
- Phox2b (paired-like homeobox 2b): (TS16, RNA in situ) PMID:10395784; (TS17, RNA in situ) PMID:9374403; 3 more
- Msx3 (msh homeobox 3): (TS13, RNA in situ) PMID:8861099; (TS17, RNA in situ) PMID:8861099
- Zeb1 (zinc finger E-box binding homeobox 1): (TS13, knock-in reporter) PMID:16598713; (TS15, knock-in reporter) PMID:42121129
- Epha2 (Eph receptor A2): (TS15, RNA in situ) PMID:11403717
- Cited2 (Cbp/p300-interacting transactivator, with Glu/Asp-rich carboxy-terminal domain, 2): (TS15, knock-in reporter) PMID:15750185
- Fgf15 (fibroblast growth factor 15): (TS14, RNA in situ) PMID:9310317; (TS17, RNA in situ) PMID:9310317; 1 more
- Scube2 (signal peptide, CUB domain, EGF-like 2): (TS16, RNA in situ) PMID:11287194; (TS15, RNA in situ) PMID:11287194
- Col5a1 (collagen, type V, alpha 1): (TS15, RNA in situ) PMID:19208226
- Ccnd1 (cyclin D1): (TS13, RNA in situ) PMID:9603423; (TS15, RNA in situ) PMID:9603423
- Hoxb3os (homeobox B3 and homeobox B2, opposite strand): (TS15, RNA in situ) PMID:8967950
- Sox1 (SRY (sex determining region Y)-box 1): (TS13, RNA in situ) PMID:10446282
- Gbx2 (gastrulation brain homeobox 2): (TS15, RNA in situ) PMID:8601031; (TS15, RNA in situ) PMID:14745958
- Celsr2 (cadherin, EGF LAG seven-pass G-type receptor 2): (TS15, RNA in situ) PMID:11677057
- Tbx20 (T-box 20): (TS17, RNA in situ) PMID:33322598; (TS17, RNA in situ) PMID:11118890; 1 more
- Rbp1 (retinol binding protein 1, cellular): (TS14, RNA in situ) PMID:1849812
- Panx1 (pannexin 1): (TS17, RNA in situ) PMID:26453396
- Cdh4 (cadherin 4): (TS13, RNA in situ) PMID:10477297

Structure: rhombomere 3
Identifier: EMAPA:16297
Parent terms: is a rhombomere; part of myelencephalon
Child terms with annotated genes: rhombomere 3 floor plate (1); rhombomere 3 neural fold (1); rhombomere 3 lateral wall (3); rhombomere 3 roof plate (1)
